Organism: Homo sapiens
Source: CellMarker 2.0
Tissue: Fetal kidney
Condition: normal

Marker genes (4):
- C1orf210 (chromosome 1 open reading frame 210): experiment (PMID 30789893)
- CCDC198 (coiled-coil domain containing 198): reported as C14orf105; experiment (PMID 30789893)
- CFAP126 (cilia and flagella associated protein 126): experiment (PMID 30789893)
- CIMAP3 (ciliary microtubule associated protein 3): experiment (PMID 30789893)

Cell type: Proximal segment cell, Fetal kidney
Papers: Single-cell transcriptomics reveals gene expression dynamics of human fetal kidney development. PLoS biology 2019 (PMID 30789893)
